plus-end specific microtubule depolymerization
Gallus gallus, Gene Ontology annotations

The removal of tubulin heterodimers from the plus end of a microtubule.

Identifier: GO:0070462
Parent terms: is a microtubule depolymerization
Aspect: biological process
Evidence codes: IEA electronic annotation

Genes annotated directly (1):
- KIF19 (kinesin family member 19): involved in, IEA
